negative regulation of meiotic nuclear division
Xenopus tropicalis, Gene Ontology annotations

Any process that stops, prevents, or reduces the frequency, rate or extent of meiosis.

Identifier: GO:0045835
Synonyms: down regulation of meiosis; down-regulation of meiosis; downregulation of meiosis; negative regulation of meiosis
Parent terms: is a negative regulation of cell cycle process; is a regulation of meiotic nuclear division; is a negative regulation of meiotic cell cycle; is a negative regulation of nuclear division
Regulates: negatively regulates meiotic nuclear division
Child terms with annotated genes: meiotic recombination checkpoint signaling (2)
Aspect: biological process
Evidence codes: IBA biological aspect of ancestor; IEA electronic annotation

Genes annotated directly (2):
- fbxo43 (F-box protein 43): acts upstream of or within, IEA | involved in, IBA
- fbxo5 (F-box protein 5): acts upstream of or within, IEA | involved in, IBA

Further genes annotated to more specific terms (2):
- hormad1 (HORMA domain containing 1)
- trip13 (thyroid hormone receptor interactor 13)
